GO term: negative regulation of cellular response to hepatocyte growth factor stimulus
Species: Sus scrofa
Database: Gene Ontology annotations
Description: Any process that stops, prevents or reduces the frequency, rate or extent of cellular response to hepatocyte growth factor stimulus.
Identifier: GO:2001113
Synonyms: negative regulation of cellular response to HGF stimulus
Parent terms: is a negative regulation of cellular response to growth factor stimulus; is a regulation of cellular response to hepatocyte growth factor stimulus
Regulates: negatively regulates cellular response to hepatocyte growth factor stimulus
Aspect: biological process
Evidence codes: IEA electronic annotation

Genes annotated directly (1):
- ADAMTS12 (ADAM metallopeptidase with thrombospondin type 1 motif 12): involved in, IEA
